Organism: Homo sapiens
Source: Harmonizome dataset ENCODE Transcription Factor Binding Site Profiles
Set type: transcription factor binding site profile
Association: gene-transcription factor binding site profile associations by binding of transcription factor near transcription start site of gene in cell line
Measurement: transcription factor DNA-binding by ChIP-seq

Genes (963):
ABCB6, ABCE1, ACSF2, ACTL7A, ACTRT1, ADAMTS13, ADCY9, ADGRB2, ADGRF5, ADGRG1, ADM, ADM5, ADPRS, AFG3L2, AGXT2, AKR7A3, ALOX12B, ALPG, AMMECR1, ANAPC10, ANGPTL2, ANGPTL7, ANXA6, AOC3, AP3M2,
APC2, APOBEC1, APOBEC3D, APOC1, APOOL, AQP12A, ARHGAP33, ARHGAP36, ARK2C, ARMCX6, ARRDC4, ASAH2B, ASB11, ASB9, ATP1A2, ATP1A3, ATP2B3, ATP4A, ATP5MC3, ATP6AP1, ATP6V0B, ATRIP, ATXN8OS, AZU1, BCAT1,
BCL2L11, BCL7C, BCOR, BCORP1, BEND2, BEST4, BGN, BIRC7, BPIFB2, BPNT2, BRF1, BRSK2, BRWD1, BRWD1-AS1, BST1, BTBD17, C11orf42, C1QTNF12, C1R, C2CD2L, C5orf52, C7orf57, CA4, CACNG4, CACNG5,
CADM1, CALHM2, CALM3, CALML5, CAMK2N1, CAPN5, CASC15, CBLL2, CCDC120, CCDC134, CCIN, CCND2, CCR5, CD248, CD300A, CD300C, CD7, CD99L2, CDC27, CDC34, CDC42EP1, CDK2AP2, CDRT15P1, CEACAM4, CEL,
CELP, CELSR3, CEP72, CES1, CES4A, CETN2, CFAP299, CGNL1, CHRNB1, CHST13, CHTF18, CIC, CIDEA, CIMAP1A, CIMIP2C, CISD1, CITED4, CKB, CLCNKA, CLDN19, CLEC4A, CLEC4GP1, CLK2P1, CNOT3, CNTD1,
COA3, COL20A1, COL28A1, COLEC12, COPZ2, CPN2, CPT1C, CPXM1, CPZ, CREB5, CREG1, CSF2RA, CSNK2A3, CSPG4, CSPG4P1Y, CSTF2, CT55, CTF1, CTRB2, CUL4B, CXCL6, CXorf49, CXorf49B, CYC1, CYP11B1,
CYP11B2, CYP2A13, CYP2B6, CYP2D6, CYP2D7, CYP2U1, CYP4F11, CYP4F12, CYP4F29P, CYP4F35P, CYTH2, DACH2, DCAF12L2, DCHS2, DCLK3, DDOST, DEFA10P, DEFB123, DEPTOR, DERL3, DGCR5, DHH, DIABLO, DLG3, DMRTC1,
DMRTC1B, DNASE1, DNM2, DOK7, DOLPP1, DRC3, DRD1, DRP2, DTD2, DUSP21, DUSP9, DVL2, DYNC2LI1, EEF1AKMT1, EIF4E1B, ELN, EMD, ENKUR, EOGT, EOLA1, EOLA2, EPDR1, EQTN, ESM1, ETNK2,
F7, FADS2, FAHD1, FAIM2, FAM120A2P, FAM131C, FAM216A, FAM224A, FAM224B, FAM27E5, FAM47C, FAM50A, FAM99A, FAM9A, FBXL6, FCMR, FER1L4, FFAR3, FGD3, FGD5, FGFR4, FKBP8, FKSG29, FLJ25758, FLJ45079,
FLRT3, FMR1NB, FOLH1B, FOLR3, FOXF2, FOXJ1, FOXS1, FRMD8P1, FTCD, FTL, FZD7, GABRA2, GABRG3, GADL1, GALE, GALNT9, GAS2L1, GATD1, GCNT3, GFUS, GHDC, GJC3, GK, GLDN, GLMP,
GLUD1, GLUD2, GNG7, GOLGA5, GOLGA7B, GOLGB1, GOLM1, GOLT1B, GP9, GPN3, GPR119, GPR146, GPR153, GPR26, GPR37, GPR78, GPRASP1, GRAMD1B, GRIN2D, GRK1, GRSF1, GSPT2, GSTM3, GSTT2B, GSX1,
GUCA1A, H2AX, H2BW2, H4C7, HAGH, HAMP, HAS1, HAUS7, HBG1, HBZ, HCCS, HCFC1, HDAC10, HDGFL2, HES5, HGC6.3, HNRNPCL1, HPCA, HPVC1, HS6ST3, HSBP1L1, HSD3B7, HSFX1, HSFX2, HSPA2,
HSPB7, HTATSF1, HVCN1, HYAL3, ICAM4, IDS, IFNA22P, IFNLR1, IGF2BP2, IL1RAPL1, IL1RAPL2, IL20RA, IL2RG, IL3RA, IL9R, INCA1, INHA, IP6K1, IPMK, IQCF2, IQCF5, IQSEC1, IRAK1, IRX5, ISLR2,
ISX, ITGB8, ITIH4, IZUMO1R, JMJD7, JMJD7-PLA2G4B, JMJD8, KBTBD6, KBTBD7, KCNA5, KCNA6, KCNK17, KCNK9, KCNMB2, KCNQ2, KCNT1, KDM1A, KHSRP, KIAA0319, KICS2, KIF1C, KISS1, KLHL1, KLHL42, KMT5B,
KRTAP10-1, KRTAP10-3, KRTAP10-4, KRTAP10-7, KRTAP10-8, KRTAP19-4, KRTAP3-2, KRTAP4-9, L1CAM, LAIR1, LARP1, LCE1D, LCNL1, LDHB, LDHD, LDOC1, LENG1, LGALS16, LGI4, LILRB3, LINC00200, LINC00221, LINC00319, LINC00487, LINC00511,
LINC00696, LINC02817, LINC02875, LINC03042, LINC03103, LOC100128361, LOC100129520, LOC100129931, LOC100130093, LOC100130331, LOC100131496, LOC100190940, LOC100507472, LOC115110, LOC150935, LOC283731, LOC338963, LOC341056, LOC390705, LOC392232, LOC442497, LOC644172, LOC644554, LOC646268, LOC649330,
LOC653486, LOC729603, LOC729609, LPAR6, LRFN1, LSMEM2, LTF, LUZP4, LY6H, MAB21L4, MAEA, MAF1, MAGEA1, MAGEA2, MAGEA2B, MAGEA6, MAGEC1, MAOA, MAP3K11, MAP3K7CL, MBOAT7, MBTPS2, MC3R, MCF2, MCF2L,
MCF2L-AS1, MCIDAS, MCOLN1, MDFI, MDK, MDS2, MED29, METRN, MEX3B, MFHAS1, MFSD11, MGAT5B, MICAL3, MICALL1, MIR1197, MIR1234, MIR1249, MIR1276, MIR1306, MIR135B, MIR149, MIR152, MIR182, MIR185, MIR204,
MIR208A, MIR23C, MIR299, MIR3155A, MIR3155B, MIR3177, MIR3196, MIR323A, MIR3618, MIR3648-1, MIR3687-1, MIR3689A, MIR3689B, MIR3689C, MIR3689D1, MIR3689D2, MIR3689E, MIR3689F, MIR3690, MIR379, MIR380, MIR3907, MIR3909, MIR3912, MIR3935,
MIR411, MIR424, MIR4254, MIR4266, MIR4281, MIR4285, MIR4440, MIR4441, MIR4643, MIR4664, MIR4685, MIR4688, MIR4701, MIR4710, MIR4717, MIR4728, MIR4737, MIR4745, MIR4750, MIR4758, MIR4777, MIR4793, MIR4800, MIR503, MIR509-1,
MIR510, MIR515-1, MIR515-2, MIR520E, MIR548AC, MIR636, MIR638, MIR646HG, MIR663A, MIR7-3, MIR7-3HG, MIR718, MIR744, MIR758, MIR762, MMP20, MMP21, MMRN2, MORF4L2, MOV10L1, MPC1, MRGPRD, MRPL20, MSLNL, MSN,
MTMR8, MTNR1A, MTSS2, MUC12, MUC20, MUM1, MXRA5, MYBPC3, MYH10, MYL7, MYO15A, MYO18A, MYO1F, MYOM3, MYRF-AS1, NAA80, NAP1L5, NCBP3, NCCRP1, NCS1, NDUFAF8, NDUFB11, NECAP1, NECTIN3, NECTIN3-AS1,
NEUROG2, NFIC, NFIX, NGFR, NKX6-1, NLGN3, NLGN4X, NME2, NOL4, NOTCH3, NPBWR2, NPM1, NQO2, NR3C2, NRADDP, NRAS, NRGN, NRIP3, NSDHL, NSMF, NTF3, NTN3, NTSR2, NUDT10, NUDT16L1,
NUP98, OBSL1, OCSTAMP, OPN4, OPRM1, OR10A3, OR10Q1, OR13C5, OR13D1, OR1B1, OR1E2, OR1J2, OR1L4, OR1L6, OR1N2, OR2A4, OR2S2, OR2T1, OR2T27, OR2T3, OR2T34, OR2T5, OR4C12, OR4Q3, OR4X1,
OR52I2, OR52K1, OR52L1, OR52N2, OR52W1, OR56B4, OR5D16, ORM2, OSBPL2, OSBPL5, OTUD5, OTUD6A, OTUD7A, OVOL1, P2RX6P, P2RY10, PABPC1L2A, PABPC1L2B, PABPC3, PAF1, PAFAH1B1, PAGE1, PAGE2B, PARVG, PASK,
PAX7, PCDH19, PCDHA1, PCDHA6, PCDHA8, PCDHAC2, PCDHGA4, PCDHGB4, PCNX3, PCYT1B, PCYT2, PDCD2L, PDF, PDGFRA, PDHA1, PDIK1L, PDYN, PGAP2, PGLYRP3, PHF11, PHF2P1, PI3, PIGQ, PIM2, PIP4P1,
PLA2G4D, PLEKHG4B, PLEKHG6, PLK5, PLPP7, PLXNA2, PNMA3, PNMA5, POLR1B, POLR3H, POLRMT, POU4F2, PP14571, PPP1R7, PPP2R3C, PPP4R2, PPP4R3A, PQBP1, PREX2, PRKCD, PRLH, PRLHR, PRORP, PRR29, PRR5-ARHGAP8,
PRR9, PRSS3, PRSS33, PRSS55, PSMA8, PTAFR, PTPRCAP, PTPRN2, PTPRU, PUS1, PXYLP1, PZP2P, QPCTL, QTGAL, RAB11B, RAB3A, RAB40B, RAB41, RAB5B, RAB9B, RAPGEFL1, RASGEF1C, RASGRF1, RASGRF2, RBBP8NL,
RBM10, RBMS2, RCCD1, RECQL, REEP2, REEP4, REXO1, RFPL3S, RGN, RGS18, RHOH, RHOXF1, RIBC1, RLIM, RNF112, RNF208, RNF26, RNH1, ROPN1B, RPA4, RPL5, RPLP2, RPRD1A, RPS17, RPS6KA4,
RPS6KA5, RPUSD1, RPUSD4, RRP7A, RRP7BP, RRS1, RTL5, RTL8A, RTL8B, RTL8C, RTN4R, RUFY4, RWDD1, RYR2, S100A9, S100G, SACK1H, SAGE1, SBSN, SCG3, SCGB1C1, SCGB2B2, SCN5A, SCNN1B, SCUBE2,
SCX, SEC14L5, SEC16B, SELENBP1, SERPINB5, SGMS2, SGPP2, SGSM2, SH2D6, SH3TC1, SHANK3, SHARPIN, SHLD2, SIGLEC14, SIGLEC16, SIGLEC5, SIRAL1, SIX2, SLC16A9, SLC17A1, SLC22A25, SLC22A8, SLC25A42, SLC26A9, SLC27A2,
SLC29A2, SLC2A13, SLC35G3, SLC35G5, SLC39A8, SLC43A3, SLC52A2, SLC6A10P, SLC6A2, SLC8A2, SLURP1, SMC1A, SMIM10L2A, SMPDL3B, SNCB, SNCG, SNORA11D, SNORA11E, SNORA49, SNORA52, SNORA69, SNORD114-12, SNORD114-13, SNORD114-14, SNORD115-3,
SNORD115-4, SNORD116-10, SNORD116-11, SNORD116-2, SNORD116-20, SNORD116-21, SNORD116-22, SNORD116-23, SNORD116-24, SNORD116-4, SNORD116-5, SNORD116-6, SNORD116-7, SNORD116-8, SNRPD2, SNX20, SORD, SOWAHD, SOX2, SP1, SP7, SPACA5B, SPAG11B, SPATA45, SPIN4,
SPRED3, SRPK3, SRPX, SRSF2, SSX5, STAB1, STAMBPL1, STARD3NL, STEAP2, STK26, STXBP2, SUMO4, SUSD2, SYNDIG1L, SYP, TAAR8, TACC2, TAF1, TAF5L, TARS3, TAS2R39, TBC1D26, TBC1D28, TBC1D3P5, TBL1X,
TBL1Y, TBX2, TBXA2R, TCEAL6, TCF24, TCP10L2, TEKTIP1, TENM1, TEPSIN, TEX11, TFDP3, TG, TGM7, THBS2, THNSL1, THRA, TICRR, TIGIT, TIMM17B, TLR1, TMEM126A, TMEM151A, TMEM160, TMEM183A, TMEM183BP,
TMEM185A, TMEM248, TMEM255A, TMIGD2, TMTC4, TNFRSF13B, TNFRSF13C, TNFRSF8, TNS1, TOM1L2, TOMM40, TOR4A, TPRX1, TPSAB1, TPTEP1, TRIM42, TRIM9, TRO, TRPA1, TSEN34, TSHR, TSN, TSPYL2, TSR1, TTBK2,
TTC9B, TTTY14, TTTY18, TTTY1B, TTTY23, TTTY23B, TTTY5, TTTY6, TTTY6B, TUBB2A, TUBB4B, TXNL4A, UBA7, UBE2C, UBE2E2, UBE2NL, UGT1A4, UNC13A, UNC93B1, UQCRC1, URB2, USP11, USP14, VAX2, VDAC2,
VENTXP1, VGLL1, VWCE, VWF, WAC, WDR13, WDR24, WFDC2, WSCD1, XAGE3, XG, XGY2, XPNPEP2, ZACN, ZBTB20-AS1, ZBTB33, ZFTA, ZG16, ZMYM2, ZNF157, ZNF185, ZNF221, ZNF229, ZNF230, ZNF354C,
ZNF417, ZNF445, ZNF485, ZNF486, ZNF530, ZNF598, ZNF630, ZNF683, ZNF736, ZNF805, ZNRF4, ZPR1, ZXDA

Set: MYC_H1-hESC_hg19_1
